# hsa-miR-132-3p

Organism: Homo sapiens
Source: Harmonizome dataset MiRTarBase microRNA Targets
Set type: microRNA
Association: target gene-microRNA associations from low-throughput or high-throughput microRNA targeting studies
Measurement: association by data aggregation

Genes (171):
AASDHPPT, ACTR2, ADAMTSL1, ADGRF4, ADH1A, ALK, ANKRD28, ANKRD29, ANXA2, ARF6, ARHGAP32, ARL13B, ARL14EP, ARL6IP6, ARR3, ATP6V0E1, B3GAT1, BNIP2, C8orf33, CA1, CALU, CAMSAP2, CASP7, CC2D1B, CCNA2,
CCNB1, CCSER2, CD164, CD55, CDH3, CDKN1A, CFTR, CHL1, CHRNA5, CMTM3, CNTNAP1, COX8C, CR2, CRK, CST9L, CSTF2T, CSTF3, CTDSPL2, CYP26A1, CYP2E1, DEPDC7, DMGDH, DOCK10, EBPL, ECT2,
EMILIN3, EOGT, EPHA4, ETNK2, EXOC5, EYA4, FABP7, FAM199X, FAM221B, FAM81A, FAT3, FAT4, FBN3, FBXO28, FGF22, FKBP10, FOXO1, FRY, FUT1, GATA3, GCNT1, GJE1, GK, GNL3L, GSTCD,
GTF2H1, HACD3, HBEGF, IMPA1, INTS8, IRAK1, KBTBD3, KCNJ9, KCTD4, KIR3DL1, KIR3DL2, KRT6C, KRTAP4-11, LCA5, LFNG, LGR4, LIG4, LOXL1, MAP1B, MAP3K3, MDFIC, MEF2A, MLLT10, MMP13, MTMR10,
MUC13, MUC17, NAP1L1, NBN, NCKAP1, NCS1, NDUFB10, NIPSNAP2, NR1D2, OAS2, OSBPL8, PARP10, PDLIM7, PIP5K1A, PLA2G4C, PLPBP, PLSCR1, POLK, PRSS22, PRX, PSMA2, PSMD12, PTGS2, RACK1, RASA1,
RB1, RNF128, RPL7, RPS5, RPSA, RTEL1-TNFRSF6B, RTN4, S100A1, SAMSN1, SDF2, SEC61A1, SFXN2, SH3BGRL, SIRT1, SMCHD1, SMN1, SNX7, SPAST, SPRED1, SSR3, STAU1, STMN1, SYNDIG1L, SYNE3, SYT14,
TAF15, TBC1D9, TFPI, THBS1, TJAP1, TLN2, TMEM47, TNFRSF17, TRIM23, TRIM36, TSPAN6, TUSC2, UBE2W, VDAC2, VPS13D, WNT3A, YKT6, ZDHHC2, ZNF148, ZNF236, ZNF652

Link: http://mirtarbase.mbc.nctu.edu.tw/php/detail.php?mirtid=MIRT000333
